Organism: Homo sapiens
Source: Probes & Drugs

Targets (5):
- FTL (ferritin light chain): biochemical pActivity 4.6
- TGR: biochemical pActivity 5.1
- POLB (DNA polymerase beta): biochemical pActivity 4.3
- LMNA (lamin A/C): biochemical pActivity 4.45
- MAPT (microtubule associated protein tau): biochemical pActivity 4.85

Compound: PD232946
